Organism: Rattus norvegicus
Source: Alliance of Genome Resources disease annotations
Evidence codes: IEA electronic annotation

Associated genes (1):
- Cep63 (centrosomal protein 63): implicated via orthology, IEA based on CEP63 (Hsa)

Disease: Seckel syndrome 6
A Seckel syndrome that has material basis in homozygous mutation in the CEP63 gene on chromosome 3q22.
Identifier: DOID:0070006
Synonyms: CEP63-RELATED CONDITION; SCKL6
Parent terms: is a Seckel syndrome
